# guanylate cyclase activity

Organism: Canis lupus familiaris
Source: Gene Ontology annotations
Aspect: molecular function
Evidence codes: IBA biological aspect of ancestor; IEA electronic annotation; ISS sequence or structural similarity

Catalysis of the reaction: GTP = 3',5'-cyclic GMP + diphosphate.

Genes annotated directly (5):
- GUCY2D (guanylate cyclase 2D, retinal): enables, IEA; IBA; ISS
- A0A8I3NGE7: enables, IEA
- GUCY1A1 (guanylate cyclase 1 soluble subunit alpha 1): enables, IEA; IBA; ISS
- A0A8I3NAZ1: enables, IEA
- GUCY1B1 (guanylate cyclase 1 soluble subunit beta 1): enables, IEA; ISS

Genes annotated directly: enables, IEA; IBA (6):
A0A8I3PI79, GUCY1A2, NPR2, GUCY2C, NPR1, GUCY2F

Identifier: GO:0004383
Synonyms: guanylyl cyclase activity
Parent terms: is a cyclase activity; is a phosphorus-oxygen lyase activity
